negative regulation of immune response
Rattus norvegicus, Gene Ontology annotations

Any process that stops, prevents, or reduces the frequency, rate or extent of the immune response, the immunological reaction of an organism to an immunogenic stimulus.

Identifier: GO:0050777
Synonyms: down regulation of immune response; down-regulation of immune response; downregulation of immune response
Parent terms: is a negative regulation of immune system process; is a negative regulation of response to stimulus; is a regulation of immune response
Regulates: negatively regulates immune response
Child terms with annotated genes: negative regulation of adaptive immune response (75); negative regulation of type 2 immune response (14); negative regulation of immune response to tumor cell (15); negative regulation of inflammatory response to antigenic stimulus (25); negative regulation of humoral immune response (21); negative regulation of mast cell activation involved in immune response (4); negative regulation of eosinophil degranulation (1); negative regulation of neutrophil degranulation (3); negative regulation of memory T cell differentiation (2); negative regulation of T-helper cell differentiation (23); negative regulation of innate immune response (101); negative regulation of T cell activation via T cell receptor contact with antigen bound to MHC molecule on antigen presenting cell (2)
Aspect: biological process
Evidence codes: IEA electronic annotation; ISO sequence orthology; ISS sequence or structural similarity

Genes annotated directly (2):
- Pdcd1 (programmed cell death 1): involved in, IEA; ISO
- Mc5r (melanocortin 5 receptor): involved in, ISS; IEA; ISO

Genes annotated directly: acts upstream of or within, ISO (5):
Olfm4, Fcgr2b, Nlrp6, Fcrlb, Inpp5d

Genes annotated directly: involved in, ISO (4):
Clec12a Col3a1 Foxp3 Pomc

Further genes annotated to more specific terms (202):
Il7r Zc3h12a Ppp3cb Serping1 Lgals3 Zdhhc18 Adcyap1 Il4 Cd46l1 Nckap1l Trim21 Pvr Klrb1b Anxa1 Tnfaip3 Ufl1 Mettl3 Dcst1 Parp3 Il33 Lgals5 Ccr2 Lgals1 C4bpb Tap2
Npy1r Ttll12 Gpx1 Stat6 Ptpn6 Pf4 Il4i1 4930438A08Rikl Lao1 Tyro3 Clec2d Npy Serpinb9 Ythdf3 Klre1 Fgl2 Pparg Spi1 Stat2 Il4r Cep63 Mir181b2 Igf2 Clec4g Psmb4
LOC134480016 RT1-Db1 Drd2 Ccr1 Nectin2 Tigit Xcl1 Susd4 Psma1 Gfer Usp5 Vsig4 Enpp3 Il1rl1 Cnot7 Klrc1 Ythdf2 Banf1 Il20rb Hfe Nlrp4 Ifnb1 Ndfip1 Cd69 Cd274
Tgfb1 Ceacam1 Usp18 Ifnl1 Alox15 Otop1 Nlrc5 RT1-M3-1 Vsir Bcl6 Mir19a Arg1 Sfn Cd160 Foxj1 Pim1 Fam3a Bcr Mir181b1 Cd300a Grb2 Havcr2 Lilrb4 Spink5 Stat5a
Parp1 Adar Dnaja3 Cd46 Arg2 Atg12 Oas1a Crk Cr1l Ywhaz Trem2 Socs5 Parp14 RT1-A2 Tnfsf4 Clu Zbtb7b Isg15 Usp38 Spn Smim30 Npy5r Tnfrsf14 C4bpa Ddx39a
Slamf1 Sh2d1b2 Zp3r Mul1 Masp1 Cd55 Cd59b Cd80 Lyar Samsn1 Nectin4 Rps19 Mir21 Dusp22 Gpx2 Samhd1 Smad7 Mir19b1 Gigyf2 Arrb2 Hlx Trafd1 Mir19b2 Serpinb3a Klrd1
Nod2 Selenos Atg5 Cd96 Mir105 Slamf8 Tbx21 Nlrx1 Lag3 Cr2 Ptprc Abr RT1-CE5 Nmi Acod1 Mmp12 Il27ra Mill1 Il2 Il12b Eif4e2 Irak3 Ptpn2 Ahr Clec12b
Jak3 Il10 Usp15 A2m Ins2 Mapk3 Grn Tap1 Ascl2 Rc3h1 RT1-CE16 Gpr17 Nlrc3 Cactin Rc3h2 Muc4 Mkrn2 Dtx4 Loxl3 Tnfsf18 RT1-A1 Trex1 Oas3 Dhx58 Dusp10
Rup2l2 Fer
